# craniosynostosis 3

Organism: Rattus norvegicus
Source: Rat Genome Database disease ontology annotations
Evidence codes: ISO sequence orthology

A craniosynostosis that has material basis in heterozygous mutation in the TCF12 gene on chromosome 15q21.

Genes annotated directly (10):
- Alx4 (ALX homeobox 4): ISO from ClinVar PMID:19692347
- Ash1l (ASH1 like histone lysine methyltransferase): ISO from ClinVar
- Cdc45 (cell division cycle 45): ISO from ClinVar PMID:28492532
- Cyp26b1 (cytochrome P450, family 26, subfamily b, polypeptide 1): ISO from ClinVar PMID:25741868
- Fgfr2 (fibroblast growth factor receptor 2): ISO from ClinVar PMID:10067911
- Fgfr3 (fibroblast growth factor receptor 3): ISO from ClinVar PMID:10053006
- Kmt5b (lysine methyltransferase 5B): ISO from ClinVar PMID:25741868
- Pogz (pogo transposable element derived with ZNF domain): ISO from ClinVar PMID:25533962
- Tcf12 (transcription factor 12): ISO from OMIM; ISO from ClinVar PMID:23354436
- Twist1 (twist family bHLH transcription factor 1): ISO from ClinVar PMID:25741868

Identifier: DOID:0061011
Synonyms: coronal craniosynostosis; CRS3; TCF12-RELATED CRANIOSYNOSTOSIS
Parent terms: is a autosomal dominant disease; is a craniosynostosis
